Gene set: Muscle-cd8-positive, Alpha-Beta T Cell
Species: Homo sapiens
Database: Enrichr library Tabula Sapiens
Set type: marker genes of a cell type
Resource: https://tabula-sapiens-portal.ds.czbiohub.org/

Genes (100):
- RPS16 (ribosomal protein S16)
- RPS5 (ribosomal protein S5)
- RPS3 (ribosomal protein S3)
- MT-ND5 (mitochondrially encoded NADH dehydrogenase 5)
- MT-ND2 (mitochondrially encoded NADH dehydrogenase 2)
- RPLP1 (ribosomal protein lateral stalk subunit P1)
- B2M (beta-2-microglobulin)
- RPL41 (ribosomal protein L41)
- FOS (Fos proto-oncogene, AP-1 transcription factor subunit)
- RPL3 (ribosomal protein L3)
- S100A4 (S100 calcium binding protein A4)
- RPL12 (ribosomal protein L12)
- RACK1 (receptor for activated C kinase 1)
- RPL30 (ribosomal protein L30)
- RPL39 (ribosomal protein L39)
- HLA-B (major histocompatibility complex, class I, B)
- RPS11 (ribosomal protein S11)
- RPL27 (ribosomal protein L27)
- RPS28 (ribosomal protein S28)
- RPS18 (ribosomal protein S18)
- RPL5 (ribosomal protein L5)
- H3-3B (H3.3 histone B)
- RPS4X (ribosomal protein S4 X-linked)
- RPSA (ribosomal protein SA)
- TMSB10 (thymosin beta 10)
- RPS27 (ribosomal protein S27)
- RPS27A (ribosomal protein S27a)
- RPL38 (ribosomal protein L38)
- FAU (FAU ubiquitin like and ribosomal protein S30 fusion)
- RPL21 (ribosomal protein L21)
- RPS19 (ribosomal protein S19)
- MT-CO3 (mitochondrially encoded cytochrome c oxidase III)
- RPL11 (ribosomal protein L11)
- MT-CO1 (mitochondrially encoded cytochrome c oxidase I)
- RPS6 (ribosomal protein S6)
- UBA52 (ubiquitin A-52 residue ribosomal protein fusion product 1)
- JUND (JunD proto-oncogene, AP-1 transcription factor subunit)
- FTH1 (ferritin heavy chain 1)
- BTG1 (BTG anti-proliferation factor 1)
- CCL4 (C-C motif chemokine ligand 4)
- HSPA1A (heat shock protein family A (Hsp70) member 1A)
- MT-CO2 (mitochondrially encoded cytochrome c oxidase II)
- RPS21 (ribosomal protein S21)
- TPT1 (tumor protein, translationally-controlled 1)
- RPS25 (ribosomal protein S25)
- RPL35 (ribosomal protein L35)
- RPL7A (ribosomal protein L7a)
- HSP90AA1 (heat shock protein 90 alpha family class A member 1)
- MT-ATP6 (mitochondrially encoded ATP synthase 6)
- RPL34 (ribosomal protein L34)
- RPL26 (ribosomal protein L26)
- RPS14 (ribosomal protein S14)
- CXCR4 (C-X-C motif chemokine receptor 4)
- RPL15 (ribosomal protein L15)
- NACA (nascent polypeptide associated complex subunit alpha)
- MT-ND4 (mitochondrially encoded NADH dehydrogenase 4)
- RPL36 (ribosomal protein L36)
- RPL27A (ribosomal protein L27a)
- RPS29 (ribosomal protein S29)
- SRGN (serglycin)
- RPS15A (ribosomal protein S15a)
- RPL28 (ribosomal protein L28)
- RPLP2 (ribosomal protein lateral stalk subunit P2)
- RPL14 (ribosomal protein L14)
- RPL35A (ribosomal protein L35a)
- RPS7 (ribosomal protein S7)
- RPL8 (ribosomal protein L8)
- MT-ND1 (mitochondrially encoded NADH dehydrogenase 1)
- EIF1 (eukaryotic translation initiation factor 1)
- RPS24 (ribosomal protein S24)
- RPL18 (ribosomal protein L18)
- HSPA8 (heat shock protein family A (Hsp70) member 8)
- RPS2 (ribosomal protein S2)
- IL7R (interleukin 7 receptor)
- RPL29 (ribosomal protein L29)
- RPL32 (ribosomal protein L32)
- HSP90AB1 (heat shock protein 90 alpha family class B member 1)
- RPL9 (ribosomal protein L9)
- TMSB4X (thymosin beta 4 X-linked)
- RPS3A (ribosomal protein S3A)
- RPS15 (ribosomal protein S15)
- RPL23A (ribosomal protein L23a)
- RPS9 (ribosomal protein S9)
- RPS13 (ribosomal protein S13)
- PTMA (prothymosin alpha)
- RPL37 (ribosomal protein L37)
- RPL10A (ribosomal protein L10a)
- RPL6 (ribosomal protein L6)
- MT-CYB (mitochondrially encoded cytochrome b)
- FTL (ferritin light chain)
- MT-ND3 (mitochondrially encoded NADH dehydrogenase 3)
- RPL19 (ribosomal protein L19)
- RPL13A (ribosomal protein L13a)
- ZFP36L2 (ZFP36 like 2 zinc finger CCCH-type)
- RPL37A (ribosomal protein L37a)
- DNAJB1 (DnaJ heat shock protein family (Hsp40) member B1)
- EEF1A1 (eukaryotic translation elongation factor 1 alpha 1)
- RPL18A (ribosomal protein L18a)
- RPS23 (ribosomal protein S23)
- RPS8 (ribosomal protein S8)
